Organism: Homo sapiens
Source: Gene Ontology annotations
Aspect: biological process
Evidence codes: IBA biological aspect of ancestor; IDA direct assay; IEA electronic annotation; IMP mutant phenotype; ISS sequence or structural similarity

Genes annotated directly (6):
- SLC1A1 (solute carrier family 1 member 1): involved in, IDA (occurs in plasma membrane) PMID:7521911; IMP PMID:8857541
- SLC1A2 (solute carrier family 1 member 2): involved in, IDA (occurs in plasma membrane) PMID:7521911
- SLC1A3 (solute carrier family 1 member 3): involved in, IDA PMID:20477940; IDA (occurs in plasma membrane) PMID:7521911; IMP PMID:8123008; IBA
- SLC1A4 (solute carrier family 1 member 4): involved in, ISS; IEA
- SLC1A5 (solute carrier family 1 member 5): involved in, ISS (part of transport across blood-brain barrier); IBA; IEA
- SLC1A6 (solute carrier family 1 member 6): involved in, IDA (occurs in plasma membrane) PMID:7791878

GO term: L-aspartate import across plasma membrane
The directed movement of L-aspartate from outside of a cell, across the plasma membrane and into the cytosol.
Identifier: GO:0140009
Parent terms: is a L-aspartate transmembrane transport; is a amino acid import across plasma membrane
